# receptor tyrosine kinase-like orphan receptor binding

Organism: Mus musculus
Source: Gene Ontology annotations
Aspect: molecular function
Evidence codes: IEA electronic annotation; ISO sequence orthology

Binding to a receptor tyrosine kinase-like orphan receptor (Ror).

Genes annotated directly (1):
- Wnt5a (WNT family member 5A): enables, IEA; ISO

Identifier: GO:0005115
Parent terms: is a signaling receptor binding
